Organism: Homo sapiens
Source: DGIdb

Targets (12):
- TOP2A (DNA topoisomerase II alpha): CGI, NCI
- BRCA1 (BRCA1 DNA repair associated): NCI
- GYPA (glycophorin A (MNS blood group)): NCI
- PTH (parathyroid hormone): NCI
- FLT3 (fms related receptor tyrosine kinase 3): CIViC
- NRG1 (neuregulin 1): NCI
- GATA4 (GATA binding protein 4): NCI
- HRAS (HRas proto-oncogene, GTPase): NCI
- BAX (BCL2 associated X, apoptosis regulator): NCI
- VEGFA (vascular endothelial growth factor A): NCI
- LDHA (lactate dehydrogenase A): NCI
- ABCB1 (ATP binding cassette subfamily B member 1): NCI

Compound: ANTHRACYCLINE ANTINEOPLASTIC ANTIBIOTIC
